phosphatidylinositol biosynthetic process (GO:0006661)
Caenorhabditis elegans, WormEnrichr library GO Biological Process AutoRIF Predicted zscore

Set type: genes predicted for the term from their co-expression with genes already linked to it

Genes (200):
wnk-1, magi-1, T04C9.1, rbc-2, nhr-88, unc-33, fmil-1, syx-2, M03C11.1, ubc-8, ipla-6, C44H9.5, nhr-71, cbp-1, daf-3, ist-1, egl-10, atf-7, nurf-1, unc-26, pde-2, Y43F8C.3, R06C1.6, lin-45, Y44A6C.1,
tbc-14, gpcp-1, wdr-23, fkh-7, unc-51, Y57G11C.18, F54C8.6, gid-2, daf-19, ndrr-2, gldi-3, vps-50, Y50D7A.8, mml-1, pis-1, lin-59, unc-108, rabx-5, siah-1, fbxl-1, jmjd-2, F56C9.10, grk-1, tex-2, ptp-3,
mtm-3, zyg-11, R04E5.8, dcap-2, R02F2.1, ten-1, kpc-1, fnip-2, ing-3, nhl-2, F11A6.3, efk-1, allo-1, F32B5.6, nhr-274, aakg-4, frm-10, pho-5, sma-9, W07E11.1, hda-4, kin-4, nhr-243, unc-40, trpp-9,
F26F12.3, K09F6.9, pek-1, zer-1, F47B8.2, mbk-2, sel-5, ced-1, cam-1, zfp-1, phac-1, tol-1, nhr-126, sek-1, dkf-2, daf-8, F53A2.9, sea-2, oga-1, snx-27, pde-3, ulp-4, nipi-3, phkb-1, toe-4,
nhr-4, aap-1, olrn-1, F28C1.3, tbc-13, ikke-1, F53C11.5, plin-1, C33A11.2, C17H11.2, C24A8.6, plpp-1.1, Y39G10AR.11, xpo-1, sur-2, unc-73, F58D5.5, sam-10, adm-2, lst-6, cpt-1, clp-4, clr-1, mfb-1, mig-38,
btbd-10, sup-37, K10C3.4, vab-1, unc-94, rbc-1, num-1, C18B12.4, baz-2, ncl-1, skn-1, Y71G10AR.4, K09F5.6, tbc-1, dpy-21, miz-1, vhp-1, maco-1, nhl-3, ogt-1, rrf-2, csk-1, hmp-2, ZK355.2, Y32H12A.8,
nhr-20, pkc-1, hil-1, M02E1.1, T28B11.1, bris-1, psd-1, nhr-154, daf-1, ark-1, ZC443.3, mnk-1, etr-1, M01H9.3, unc-16, mef-2, supr-1, lat-1, ztf-17, camt-1, rin-1, cyld-1, scrm-1, unc-34, frm-7,
rpi-2, unc-84, dyn-1, set-16, vps-32.1, tps-1, daf-4, M01B12.4, ksr-1, dip-2, egl-27, dmd-9, gei-17, B0546.3, let-526, let-765, egl-4, plx-1, daf-5, Y6E2A.4, wdfy-3, piki-1, Y54G2A.26, ipla-2, toca-1
